Factor: GFI1 (growth factor independent 1 transcriptional repressor)
Organism: Homo sapiens
Source: ChIP-Atlas target genes
Method: ChIP-seq peaks within 1 kb of the transcription start site, averaged over public experiments; at most 1,000 genes are listed

Genes ranked by mean peak score (1000):
ALG14, QTRT2, CCDC191, RGMB, SOWAHC, SEPTIN10, NAA16, MTRF1, FARP2, FBXO21, FNBP1L, MSANTD2, TMEM237, OSER1, TBC1D4, IMPA2, FUT7, TMEM243, SARS1, TRIM26, CCNC, ARHGAP45, ACVR2A, BOD1, NBPF1,
THEM6, NUDT7, OSBPL11, H2AX, TBP, PSMB1, MPZL1, RABGAP1, TIGAR, CAMSAP2, DCT, IBA57, CAPG, PRKRIP1, NPAS4, IFIT3, DNAJB5, MOV10, POLD3, COX16, HERPUD1, FBXO33, NPHP1, CAPN10, S100A12,
TMEM33, SPRING1, RNFT2, CD1A, LYSET, MOAP1, RAF1, CDC42BPB, SKIC3, ARSK, YBEY, ELOVL1, PTK2, TMEM181, ELAC1, LAPTM4A, NBPF15, KDM4D, CWC15, VPS50, HEPACAM2, TRIM38, EVI5, BLTP3B, RAPH1,
KHSRP, IQSEC3, FYB2, HDAC7, MTRNR2L2, PATL1, PI16, STK17B, RAD50, KMO, PGK1, ITSN1, CRYZL1, PRRC2B, FAM178B, MBNL1, ARL17B, ARL17A, SERPINB8, PWWP2A, TXNDC11, ATP5F1E, XKR7, CADM1, NCOA4,
C5orf34, RAB39A, SLC15A3, SCAPER, ZNF860, OSBPL10, SEPTIN9, BRMS1, DDT, TLNRD1, BRD2, MCUB, MPV17L2, PI4K2A, KCTD14, ICE1, MTRNR2L8, SOX4, SECISBP2, PLXNA2, NKX2-3, RASSF4, ARHGAP24, MTMR12, ANG,
MANSC1, LFNG, ASAP1, SMAD2, ACVR1, KIF1B, ID3, CACNB1, SNX7, ALDH7A1, WDR74, PLEKHM3, TLR1, TCOF1, SLC26A11, SGSH, CEP55, SYNJ2BP-COX16, SYNJ2BP, MTIF2, NUDT15, GNPNAT1, DDTL, SLA, TENM4,
GPATCH4, ERCC3, FAM135A, UHRF1, TNFAIP8, YAP1, MRPL52, PARG, RFX1, SLC7A8, XRN1, GRB7, NR3C1, RFFL, GTF2E2, TTC21A, GORASP1, GPR39, IFI16, F7, HEMK1, PTGR2, VSNL1, RMDN2, TBC1D12,
CCNG2, HNRNPD, TDRKH, ZNF503, CREM, LGMN, C3orf86P, SIRT1, FRYL, RIOX2, ZNF575, KICS2, AP3B2, RNF20, FOXA2, PRMT1, TIMM23, TBC1D31, MCMBP, HTR5A, KLHL25, SNX17, EIF2B4, CCSER2, GORAB,
APOA2, LGR5, WDR43, ZNF79, GRB2, SLC45A4, SPTBN1, ARHGAP21, VPS45, SMARCA2, GSTA4, ZBTB7C, TRIM7, ASPH, PPP1R16B, SLC33A1, LOC100287896, LIPT2, POU5F1, DNAJA3, CLOCK, SLC25A39, ZFP69B, CREBBP, TRMT6,
MCM8, CTSO, MAP2K6, WWP1, SRCAP, LOC730183, PPP2R1A, FGD6, RPGRIP1, SNX18, CABYR, AIM2, ZNF527, H4C16, AP1AR, SGK2, ANXA2R, SEZ6L2, ASPHD1, RNF7, RPL23A, GZMA, MTUS1, LRIG3, ZCCHC8,
SH3KBP1, VPS4A, MARK1, PPP6R1, LILRA6, SLC44A1, FEM1C, PCNP, NECTIN3, KCNK13, EEF1AKMT2, RPS29, CNTRL, UNC93A, IL4I1, SIRT4, RETSAT, MCTS1, AP1M1, RAB37, MRTFA, DUSP6, GIMAP4, PIK3CA, NOS3,
CYB561A3, TIMELESS, HAX1, DAPK1, SSTR5, DZIP3, CIP2A, IFNGR1, GRAMD1C, GPR65, BCAR3, ANKRD26, TRPC4AP, FAM111B, HSCB, CHEK2, CFH, WDPCP, MDH1, NEU3, RECQL, GOLT1B, TMEM242, PLEKHA1, LYST,
FBXW8, ZNF407, FJX1, FAM120B, EIF2S3, CTNND1, POGK, DISC1, MTX2, NFKB1, KIAA1958, HSDL2-AS1, SUPT7L, SLC4A1AP, SIAH1, SIRPB2, VGLL4, IKZF1, UBA5, NUGGC, SSH2, SLC39A3, MAP3K3, TRIM44, GGCX,
CMKLR2, CCDC88A, SEMA3C, SPRED1, STX12, MAP3K2, PAFAH2, RAB34, CNDP2, ABCC6, DCBLD2, ZNF546, STAT6, SERPINB9, MAP1S, ARCN1, LRRC75B, DDI2, CPLX2, ITFG2, ITGA3, ESCO2, RAB3GAP1, ITGB3BP, EFCAB7,
SST, PLGRKT, DIAPH2, RHEX, SIGLEC9, CCDC170, SPATA4, SLC25A36, VEGFA, PACSIN2, INSM2, COL14A1, ZBTB21, SP140L, GADD45GIP1, FAM228B, ARHGEF7, GFI1, RWDD1, TAF13, BMPR1A, PALS1, RMDN1, CCL3L3, CCL3L1,
CCL3, SMAP2, NELFA, POC1A, MARS2, TAF15, POLH, PRLR, RMND1, SLC71A2, DCPH1, VIM, PCMTD2, MS4A4A, APPL2, CASC3, SNAP47, SEC11A, MEIG1, SGPL1, SGCB, HBP1, PFN4, CELSR3, PUS10,
PEX13, HSD17B7, EPRS1, SOX2, HACL2, FCRL4, ATR, AKTIP, SDAD1, ZNG1E, MIA2, GAS2L3, RPL24, PTGER4, MED23, PPM1M, POGZ, EIPR1, MTF2, DLL1, DHRS3, GTF2H5, ETS2, FAM131A, SH2B1,
EMC2, EED, INTS13, FGFR1OP2, TMED5, FCSK, TSPAN7, LAIR1, SENP1, PFKM, MAD2L1BP, SLC16A4, HLTF, RPL39L, SASH1, TPH2, PPARD, RBL1, TULP3, RHBDD1, IRS1, BCL2L13, HTT, FBXO11, RPL13,
DST, ZMPSTE24, SF1, SIAE, ADM5, STX18, PFN2, IPMK, CLEC11A, CHGB, ADA2, GTF3C3, UBE2B, CDKL3, RPRD2, PGGT1B, NMRK1, AGBL3, TRIM23, TRAPPC13, TFAM, SHLD3, CXCR3, EDN1, PRPF40B,
TNR, STARD3NL, ZNG1C, CRB1, SLC35F6, DNAJC13, MAP2K5, SLC18B1, EPHX1, MCM3AP, C22orf39, PPIP5K2, GIN1, KRTAP2-3, FGA, CNPPD1, DDIT3, VSTM2L, SMIM15, HEXB, C9orf72, FADS1, MALT1, MSR1, TRMT1,
UTP3, CEP135, H4C12, KDM3A, TGIF1, RAB27B, RRP1B, HSF2BP, EXT1, EEF1A1, WAPL, NFKBIZ, NDUFS7, MRPS23, IL1RAP, MRPL38, ZBTB32, TTC3, PRKACA, ATP5MG, SEC31A, NFATC3, IQGAP2, GLRA1, S1PR1,
ZNF263, SELENOT, ZNF124, NCAPD2, MRPL51, L1CAM, AURKAIP1, NSFL1C, RTTN, MAOB, KDM3B, CYB5B, POLR3G, MBLAC2, ACBD6, GNAL, ERBIN, DCP1B, ZNF684, RETREG2, ZFYVE16, RWDD2A, PGM3, PREPL, CAMKMT,
HMGCR, ARID5B, ITGB5, ICAM2, CYP4V2, RBBP9, ZC3H6, ECT2, NOTCH2NLC, MEMO1, IL16, HELLS, KPNA7, CLASP2, ARHGAP29, DBI, C2orf76, NLGN1, ALKBH3, DRAM1, COMMD1, SYNE2, POLR3E, PIP5K1A, KIF11,
TRAM1L1, SFR1, GLRX, RBBP8, GCFC2, ZNF580, ITPRIP, MBD2, NECAP1, HLCS, ST3GAL1, ZMYM1, HINT1, PLS1, B3GALNT2, CRABP2, NOTCH2NLA, TRAM1, PEX3, ANKRD40, ADAT2, CDK5RAP1, TTC9C, H2BC4, GRK6,
USP40, NDUFC2-KCTD14, NDUFC2, CSE1L, TRIM2, LSM6, DSTYK, L3HYPDH, JKAMP, CAPRIN2, RANBP3, ADAR, NDUFA9, AKAP3, UFL1, UCKL1, RPL39, H4C4, ETFB, STX16, SLC22A23, SEPTIN7, GNPDA1, TMEM116, NCOA3,
ERP29, ACTR2, BRWD1, ERV3-1-ZNF117, ERV3-1, ATF7IP, PHIP, HES1, TNPO1, SSNA1, DNAJC10, ANAPC2, H4C2, DCLRE1B, CGB7, NBPF12, ZNF341, SQSTM1, H2BC21, H2AC21, H2AC20, VWC2, POU5F1B, WDR36, NOP58,
HECTD1, DDX19B, TUBGCP5, PDCD5, ZNG1F, PNN, CYRIB, RXRG, SESN1, CEP57L1, ATP2B4, RGS2, NUF2, HNRNPR, NUDT9, ERGIC2, APMAP, SHISA3, CALM1, COPS7B, ZMAT3, SYNRG, RAB11A, SLITRK1, POLG2,
GPATCH8, CTDSPL2, ANKRD28, RANBP2, UBFD1, EARS2, S100A11, CNKSR3, XPO5, SNX21, ZNF277, MOB4, DOCK4, SLC30A6, ACKR3, PDE4B, FMNL2, ARHGAP11A-SCG5, ARHGAP11A, SPATA12, LY96, NOC3L, PKM, NDUFAF1, PDCD6,
PEX2, GPR18, SRSF3, ITPK1, CCNL1, AAR2, EIF2D, CCDC150, HDAC9, CD163, SLC1A3, DCLRE1C, NDUFAF4, KLHL32, FIGNL2, IFT56, SEC23B, RFC2, AQP3, SRRM1, DIABLO, C7orf25, UBR3, TTC4, OXA1L,
ACYP2, AP1S2, FBXO27, CCDC61, VWA8, SFT2D3, SMG8, RPS7, PET117, NEURL2, KAT14, FASTKD1, CTSA, NDUFA11, DPY19L4, SNAI2, FOXN3, DGKD, CDCA7, THAP9, GMPR2, ZCCHC3, HPX, PFKFB3, FIBP,
CD48, TRDMT1, NET1, RARRES1, LEMD2, PSMA1, MSL2, CSNK1E, NUDT3, ZFP64, WASHC2C, SSRP1, PDS5A, AXIN2, AGK, EPB41, ADPRS, BRF2, CDC14B, APOLD1, MRPL39, ETFDH, C4orf46, DVL3, ANKAR,
TES, SMARCD2, SPATS2L, DGCR2, TNFRSF10B, IPO4, GABPB2, ASAH1, GTF2H2, SLC24A1, INTS14, IARS2, GTF2H2C, NOTCH2NLB, PHACTR4, FEM1A, DIPK1A, GAB2, H2AC6, TSPAN10, NPLOC4, NFIL3, ARHGAP42, NME1-NME2, NME1,
CHRNA1, SPATA2, RBMS1, PCDH9, NTSR2, TTC21B, SNRPB, UBE4A, RNF130, FAM219A, EPC1, DNAI1, ANXA7, CCN2, NDUFB3, HYCC2, PIGX, CEP19, TBPL1, RNF43, KCTD5, ARHGAP20, ABCF3, RUBCNL, NNT,
MEF2C, DARS1, TSFM, MRPL1, HDGFL3, GTF2H4, GFI1B, TRPM2, SLC25A30, ZC3H12D, NUP155, NIPSNAP2, HPCA, ANKRD13D, TNFRSF10D, ST3GAL5, SNRPD2, EXOC3L4, ROBO4, PHF11, DTWD2, NSMCE4A, HDAC2, CCDC34, CCDC18,
NUDT5, CDC123, WDR73, H4C3, RPN2, PSMD3, UBXN11, FOXN2, AIP, STT3A, ZBTB40, RGS4, FCRLA, ZCCHC4, RALGDS, RALGAPA1, ECPAS, PKP4, GTF2H2C_2, FAM241A, KMT5A, COL13A1, SUGCT, MPLKIP, ING3,
GARIN5A, EMC10, SNAP25, RAD54L2, OPA1, H4C15, H4C14, GINS1, BARHL1, MCUR1, LARP1, IL21R, RRN3, NCKAP1, KMT2A, AATF, TEFM, RGS6, INTS2, PCNA, CCT4, TNFAIP3, PSMB5, NFE2L2, DDX18,
UBL7, SNX24, PPIL3, NIF3L1, MRPL44, R3HCC1, TMBIM4, H4C5, LDHA, DTD2, NBPF3, MEX3D, PTPRG, NFIA, ZKSCAN2, H4C11, FKBP9, HLA-E, PSMD7, KAT7, DCP1A, SLC25A24, WDR70, PPIA, HNRNPLL,
HS3ST5, MAP4, ANK3, SGMS1, PNISR, LBR, H4C8, CHEK1, CFAP418, RPL22L1, SMARCA1, ICAM1, SCAND1, OSCP1, MRAS, LHFPL5, HIGD2B, BBS4, TMEM263, TIGD1, PKIG, HEMK2, EIF4E2, CUEDC1, SF3B3,
FAM177A1, COG4, TBC1D9B, PTPRS, GPS2, ZSWIM7, USP17L5, USP17L30, USP17L29, USP17L28, USP17L27, USP17L26, USP17L25, USP17L24, RPL23, SF3A3, FAM227B, DTWD1, LRRC7, CWC25, NRL, DCAF11, DHRS4, SKA3, MRPL57,
RRM2, OR1F1, ANKRD36, SLC25A10, MRPL53, HNRNPF, NOTCH2, FIGN, ZNF398, SLC5A6, SH3BGRL2, CWF19L2, BMS1, ATRAID, TSEN15, SLC7A7, TNRC6A, HYLS1, P2RY11, IRF9, SCFD1, KDM1A, ELMO1, HDHD5, PSMF1
